hereditary lipodystrophy
Homo sapiens, GenCC gene-disease validity submissions

Identifier: MONDO:0020087

Genes (1):
- EPHX1 (epoxide hydrolase 1): strong (autosomal dominant, PanelApp Australia) PMID:34342583
